# skeletal muscle (part 1 of 3)

Organism: Sus scrofa
Source: TISSUES (Jensen lab), experiments channel; confidence from 1 to 5
Aspect: BrendaTissueOBO
Further genes annotated only to more specific terms: 318

A usually voluntary muscle made up of elongated, multinucleated, transversely striated muscle fibers, having principally bony attachments.

Genes annotated directly (2):
- GLI4 (GLI family zinc finger 4): confidence 0, Array; FAANG | confidence 1, FAANG
- IGF2 (insulin like growth factor 2): confidence 3, Array | confidence 0, FAANG

Genes annotated directly: confidence 0, FAANG (782):
ALG12, MB21D2, SETD4, ZNF566, SIGMAR1, NRCAM, METTL2A, HARBI1, TRIM59, GAS2L1, DRC4, MS4A2, CCDC77, HFM1, ETV5, A0A286ZTM7_PIG, GCFC2, PODXL2, MAPK8IP1, ACAP3, LIN9, PI4K2B, ZNF518A, INSL3, EIF2AK4,
TEDC2, CYB5D2, MTHFD1L, ITIH3, LOC100523310, VASN, KLHL6, SASS6, ARHGAP27, MYMK, HBM, POLD1, IRF8, THPO, NUBPL, EDN1, LOC100626731, CPQ, PMS2, SERPINB2, LOC100524999, MYO19, ADH1C, PIGF, YARS2,
TRIM37, ACD, THNSL1, ARHGAP25, ARHGEF37, FN3KRP, KANK3, LOC100523964, FAM131A, TOP3B, RASL11A, RBBP8, C1orf54, SMUG1, ACER1, DSE, IQCC, ARL4D, A0A287B522_PIG, MAN2A1, ADM, DPH1, IL4I1, DTWD2, ZBTB49,
DNAJC9, PPCDC, SHF, IRAK1BP1, TCF7L1, NRP2, BCDIN3D, TMEM107, ABTB2, NDE1, KCNE1, ZKSCAN1-2, ZNF317, RIN2, SERINC5, ENPEP, SYT7, FADD, UNC13B, NBEA, LOC100519930, ARMC7, PPP1R36, CEP135, ABHD3,
DMRT2, APOM, PIK3R2, KLF10, PIH1D2, RNF227, GPR4, ADAMTSL5, PDZK1IP1-2, RAD51C, SLC35D2, DNAAF5, S1PR2, BCL10, PXYLP1, EVC, SPIRE1, MINDY2, INCENP, DAGLB, POLR3G, BBS7, LMNB1, ZNF333, ERMARD,
SELENOI, FAM229B, NADSYN1, SH3GL3, SLF1, KCTD13, TPPP2, EVL, DEPDC7, PLXNB1, NFATC4, VXN, CCDC85A, HGH1, RUBCNL, CEP162, TOPAZ1, TSPAN5, DMAC1, L3MBTL2, RASGRF2, CASP6, ZNF175, CSNK1G3, KIAA0040,
LOC100525275, FDXACB1, ZC2HC1A, TIRAP, MTMR4, LOC100620992, FANCE, RABEPK, ATM, C2CD3, MPND, FAAH, S100A12, PEX12, MDP1, IFIT1, SNAPC5, FPGT, ALG9, CCDC68, UBE2T, LRRC14, CCNE2, KIAA0754, ERMP1,
AQP11, ZDHHC8, WASF1, IFT27, HIGD1B, PRIM1, GPR153, ATR, ZFYVE19, CCDC191, CDC25C, USP46, LOC100622849, OTOR, GJC1, TSACC, LOC100623742, ZNF783, CETN1, KCNN1, KCNAB1, TUBGCP5, STARD3NL, KIF3B, LRRN1,
HPS5-2, RSAD1, APBB3, SCARF1, FAM216A, APOC2, CTHRC1, C12orf54, MYO5B, SLC66A3, SASH1, PHF21A, CCDC150, SPATA6, DUSP15, SLC35G2, NUMBL, CDC14B, ITPR1, LOC100626247, NR0B2, CA9, CABYR, PGAP6, CCL16,
GPRC5A, C5orf34, LPCAT4, DZIP3, DHX34, ZNF197, ZNF502, LOC100158121, VMA22, LOC100627241, NAT9, CACNA2D3, ANKRD35, CYB5R5, B3GALT6, IFT140, CTSL, MTMR12, SAMSN1, REEP4, WNT11, FMNL1, CCDC122, ACTRT3, PANX2,
FUT2, ZNF704, REEP2, EPB41L4A, CRLF1, ZNF786, CDCA4, TEX12, RYR3, ROPN1L, FAM162B, LAT2, CYB561D2, TMEM9, RBM45, RASL12, CHRND, ZNF879, CEP57L1, SYNJ2, RMND5B, LOC100523526, NFE2L3, IDNK, ZNF397,
LOC106510645, CFAP206, STAC2, HSPA12B, ARAP3, PLA2G4A, PRELID2, CXCL10, CCDC126, LOC100738508, ZNF180, SH3RF2, ENSSSCP00000017960, CAMKMT, RERGL, RNF208, TSPAN18, PTHLH, CFB, PUS7L, METTL15, GABPB1, PADI2, GCDH, TRIM32,
I3LSZ9_PIG, ARL9, PNKD, MIPOL1, ROGDI, GABPB2, FANCD2, YOD1, LZTS3, CALR3, SMIM5, ZNF341, SPA17, AGBL5, TECPR1, KCNN2, CUL9, SCGB3A1, MAMDC2, GGH, DHODH, XYLT2, LOC110256581, RAPGEF6, SPOCK1,
CPAP, LIPG, ACOT7, ZNF496, LOC110259374, PSPH, MAN2C1, HEMK2, TCTN2, FMO4, ARMC5, ZSCAN4, DSP, NFIA, RABEP2, MAP3K5, PDRG1, NUDT6, NUDT18, POC5, MCC, AKIP1, LOC100517161, ELOVL6, NOP9,
ZNF133, MSH2, NR6A1, SYDE1, IFT74, F1RTU6_PIG, TNFAIP8, YTHDC2, HECW1, ACAP2, ADPRM, DZANK1, SIRAL1, RCE1, SLC29A2, LVRN, TAF5, NUDT5, CERCAM, NUMB, B3GAT1, ITGAM, BEND6, BARX1, STX11,
ZNF408, IQGAP2, EVA1C, ANKRD29, SLC4A10, NLRX1, A0A287AWH9_PIG, TRIM4, RFT1, PRX, FAM193B, PTN, ISCA1, SPRTN, SMYD3, TIE1, SIMC1, SWT1, ACAD9, PPP1R1B, SPACA1, AHSA1, B9D2, SBF2, MED26,
AMIGO2, DBF4, SLC25A19, OCLN, PUSL1, DUSP6, ZSCAN12, CREB3L1, ELMOD2, IFT20, METTL8, TSPAN4, LOC100154423, C11orf74, NCF2, DLG4, IQCF1, RNF20, DNAL1, ST8SIA5, EBPL, H1-7, CSAD, FER, PIGS,
DTD2, GCK, SLC18B1, SLC25A15, ZFYVE16, NAPEPLD, MIPEP, FOXJ2, PDP2, DNAJC5B, IZUMO4, AJUBA, TSSK4, RHBDL1, ZNF653, PSTK, ABCD4, RAB27A, STC1, TXNDC8, FDXR, RAB3A, ANKRD13D, CNP, ZSWIM4,
PNP, SAAL1, SPOUT1, CDA, C18orf54, ARID3A, SHLD2, PRKCD, DDX59, LIN7A, LOC102164731, PLXNA2, LOC100520753, ZNF112, USHBP1, IFT54, TUFT1, ANKRD37, ETAA1, FUZ, RTKN, TMCO6, CHKA, C19orf44, F1RMA5_PIG,
ZNF821, TIGD7, GBP2, TMEM14A, ZNFX1, RASGEF1C, AARS2, TIPE2, SNCG, LRRC61, TXNDC16, KLHL25, MSH6, SUV39H2, ABT1, EPM2AIP1, MPST, GINS2, ZNF608, NKAPL, PCDH12, VGLL4, NFKBID, INPP1, DDX31,
MYZAP, ANO1, ADAMTS1, ZNF10, NAV2, LOC106504195, CCDC89, G0S2, A0A287A4T4_PIG, SIRT4, I3L9K8_PIG, NDC1, KLHL26, CCDC159, RAD9A, DNPH1, ZNF300, IMPDH1, MOGS, ENDOG, FAIM, LAD1, ITGB4, ZNF710, CMTM8,
TMEM138, ZNF200, SMOC2, ZNF567, TF-2, NEIL2, NDUFAF2, FADS1, KIF3A, FAAP100, F1SMH2_PIG, MTCL1, TGM5, BDH1, TUBD1, KIAA0586, PPIP5K2, TMEM234, LHFPL2, GCNT1, SOFU1, FAM43B, ACBD4, ZBTB34, ZBTB24,
TKFC, LYRM7, RAPGEF3, CCDC34, ZNF263, LCOR, GINS3, SPATA22, ADCY3, TEX30, MAP1S, FAM234A, UBE2D3, CHRNA6, PEX11G, LOC100519098, LOC102167351, SPG21, LOC100625711, KLF16, TESC, CFAP410, SLC23A2, ZNF672, DRC8,
TMEM86A, ACTR5, PIP5K1C, PNPLA6, CD14, CASP8, BIVM, LOC100520491, ACRBP, HTRA2, RNF207, BCL2L12, RABL2B, CD1.1, PARP9, SBSPON, AKAP6, C10H10orf67, GATB, I3LEF0_PIG, CHML, ZNF461, SIPA1, SNX15, EPHX4,
KPNA5, PHF13, SFXN1, GGCT, FIZ1, DYNC2I2, ARMC12, DNAJC6, RAPGEF5, DCLRE1B, FASN, RPL31, ATRIP, PMAIP1, SERTM1, EN1, MGARP, IFT80, PLEKHH3, SLC37A3, SMAD5, ZFAND1, GRAP, ST8SIA4, PPFIA4,
CRTC1, CD200, ATP2B2, ZNF235, CCDC110, FADS3, IRF7, FAM111B, LOC100736929, LOC110255283, ZNF260, IL16, JAK3, ZNF668, C9orf64, PAXIP1, RUSC1, TEKT1, P4HTM, TICAM2, P2RX4, CSF1R, ALS2CL, DPYSL3, SGK3,
RFX5, PIGL, AREG, SMPD2, CCDC180, TTLL4, COL16A1, PURG, CNOT6, VEGFC, GALNT17, CNNM4, USP31, PPARGC1B, ACP4, EXOC3, SPC25, SAC3D1, SLC4A2, STOML1, RPS6KA1, A0A287A9U6_PIG, OSTN, LOC100525452, DCP2,
IQCB1, POLA2, C14orf93, NUP160, HEBP2, HOXB7, CCDC91, LOC100623035, ARHGAP11A, MNS1, USP20, DNASE2, TTC5, RWDD3, A0A287A0S5_PIG, CIT, PTPRCAP, WDR81, GMIP, MSH3, EDEM1, RARRES1, STAP1, ARSB, HID1,
TECTA, PRIM2, TCF3, NUF2, RFESD, WNT9A, LOC106510284, SPINK2, FARP2, FAM76B, NMI, ZDHHC1, PON3, TMEM132A, ID3, CYP26B1, LOC100152428, ZNF671, SAT2, TYW5, CCDC81, TDRD10, NUP37, ERCC6, FAM151B,
HPN, QTRT1, ZNF35, GTSE1, TCIRG1, LDLR, PLA2G6, CMTM7, PIBF1, PHKG2, FMNL3, THAP9, GCA, WWC2, ETV4, FLI1, GCNT3, PTPN6, A0A480RQR3_PIG, TYRO3, NPR3, ERI1, RNF138, TSPAN33, DPY19L4,
MKRN2OS, EXOC6, LDLRAD4, SOX7, COMP, RGS18, CERS4, C16orf87, EXOSC3, IL27RA, ACSM3, ERCC2, DOP1B, RMDN3, VPS9D1, DCBLD2, STX3, MCUB, ODF1, RBP4, C5orf49, CD40, DSN1, KLHL8, LOC100152566,
BCKDHA, FES, HPCA, MSR1, PPP1R13B, SFR1, C12orf66

Genes annotated directly: confidence 0, Array | confidence 1, FAANG (1274):
RFC2, ZZZ3, STK24, ARHGEF15, DOK7, USB1, POLR1B, RRN3, POLL, KMT2B, CSK, EFL1, GTF3C6, THUMPD3, ARHGEF7, CDC14A, CFAP97, CHPF, MED25, ARL2BP, MYLIP, SRM, COG2, WDR12, FSCN2,
MYO1B, NRBF2, KCNC1, ABHD10, CDK11, RNF145, NOL6, MRPL12, SEMA3F, C12orf65, POGK, DIPK1B, ERCC8, INTS14, TUBB2B, NUP54, DYNC1I1, IFI35, INTS1, MRM3, SNX14, RBFOX2, GATAD1, B4GAT1, CCDC9,
BTG3, EIF2B3, SOCS6, SEPHS1, HSPBP1, C5orf15, PCID2, MRPL35, PIH1D1, GTPBP10, ALKBH8, TRIM27, BRPF3, FBXL18, PDE7A, TRIM44, UTP20, RPA3, PPFIBP2, SBF1, C19orf12, VPS52, UBE2G2, MYH14, EMILIN2,
ZNF385A, RPTOR, MBD6, RGS2, SEC22A, ARHGEF1, CYREN, SSX2IP, TMEM222, TFIP11, DET1, HK1, RBPMS, RMC1, ANKRD49, CISD3, ZMAT5, NSRP1, GCLC, CNPY3, DOLK, TRNT1, LOC100621521, NEK4, TAB1,
ZER1, ACOX3, TRIM68, ZNF239, NCBP2, C2CD5, HCLS1, LRRC57, PUS3, LONRF1, AMOTL2, ARFGEF1, SEMA3G, RAB35, INTS8, FHIP1B, ATG13, TBC1D1, R3HCC1L, UNC50, GPATCH2L, ACTL6A, MED17, KCTD10, MYH7B,
POLR1H, TBC1D15, TDP2, MFAP3, CDC42EP4, PHF12, ADAM15, TGFB3, SELP, JMY, TEFM, PIAS4, ACSM5, ADPRS, PRPF3, OGFOD3, DOP1A, ARID3B, CCNJ, RILP, TXNRD3, COP1, C19orf54, AP1S1, TMEM127,
TBC1D19, PDE12, CEP20, EGFL7, INO80B, MIOS, MLST8, TRAF3, EHD4, PATZ1, ZFYVE27, TMEM143, FKBPL, ZNF770, MBOAT7, TSNAX, ADK, PXDC1, UIMC1, DDX20, SLC5A6, ZNF687, PPP1R14C, APOE, TMEM117,
THOC6, ABCB6, SNUPN, MRPL50, HIVEP1, ECD, ASXL1, PALS2, ZNF777, PWP1, E2F3, RCL1, PODN, CD300LG, NUP107, ESAM, ATP6V1D, CLEC2B, RBM23, SNX11, RAB3IP, NFRKB, CLYBL, ZNF436, RANGRF,
JMJD8, FSD1L, DMXL1, PFKFB2, MAGEF1, MGME1, ANKRD46, RINT1, PSMD9, GLCE, NEU3, CPSF2, LOC100153925, TUT7, PTRH2, LSMEM1, MAMSTR, C12H17orf75, HEXIM2, VCF1, LOC100524737, SIX4, SFSWAP, JAK2, PHF14,
STRBP, BMP2K, NOC3L, ISCA2, MAIP1, TRMT10A, CDKN2AIP, NDUFA6, RRS1, AP4B1, TLK2, ZDHHC18, DHX57, GTF2H2C, TMEM168, LARP1B, ARHGEF11, DCPS, OSBPL1A, SEC23B, GPR108, USP36, WRAP53, ACBD6, AP5M1,
CNDP2, TMEM165, DIXDC1, LZTR1, CERS6, ANGEL2, ZW10, ATG14, KCNB1, CAMSAP1, STK16, SCO1, PRSS55, TIMM10B, LZIC, GET1, LOC110258087, ANAPC15, AQP7, WDR75, SLC25A13, C12orf29, SNAPC1, SEMA7A, FAM120B,
FGGY, ASF1A, KLHDC4, STARD10, NECTIN2, EVI5L, TASOR, EDC3, TMEM150C, TRIM39, LMBR1L, CRYBB2, TBC1D14, BCS1L, AGAP1, DDAH1, PHOSPHO1, INTS5, POLI, TSPO, MAP3K14, TSTD3, SMARCAL1, CLCC1, ARFIP1,
FOLH1B, BID, UBOX5, L3MBTL3, MTFR1, KLHL29, RAD17, POLD2, TATDN2, RARS2, RNF167, MPG, DNTTIP1, ABITRAM, GGPS1, ARHGAP18, HMGXB3, TIMM21, TSPAN12, COMTD1, DTWD1, DGAT1, HEXA, ADPGK, TSPAN13,
OPA1, SLC66A1, NR2C2AP, LAPTM5, TADA1, TRIP11, THAP3, PTCD2, TRIM24, TRAF3IP2, CWC22, LANCL1, ACTG2, S100A6, NEURL4, LOXL1, CNKSR3, RBM19, PITX3, AATF, RFK, ORC5, TRIT1, ALOX5AP, ZNF205,
CLCF1, RGP1, PIK3IP1, ZFP1, NHERF1, ZFYVE26, PTPN3, PDGFB, AIMP2, CENPC, GEMIN5, GRK5, KDM3A, EARS2, TELO2, PPP1R26, GPA33, SIRT1, HP, TST, LYSMD4, PPP6R3, TMUB2, ZNF48, HYOU1,
FZD6, NUDT16, MRM1, CGRRF1, FUCA2, TARBP2, CD53, NOL10, SNRNP48, RBKS, ITPKC, AEN, NT5C1A, PKP4, CBX1, ARL10, NIN, RAD52, ZDHHC7, POLR3C, PAQR3, SERINC2, CIB2, GTF3C1, VCPIP1,
SMIM19, THYN1, MCUR1, MRPS17, NUP188, THBD, ZNF428, CTDP1, REV1, VPS26C, CIAPIN1, GREB1, NUP35, PRM2, PITRM1, LEMD2, METTL22, UFM1, RABGGTA, GAA, ZBTB6, ST6GALNAC6, MDC1, PFDN4, SDAD1,
UNKL, KLHL2, BNIP1, GAS6, LIN7B, DDX42, OSGEPL1, GGA2, SLC35F6, ANP32E, LOC100523624, RDH14, PAFAH2, PPP1R9B, MSL1, FHIP2B, GTPBP4, TBC1D22A, SELENOO, RANBP6, INKA2, BCL3, TRIM26, ACOX2, MCRS1,
OTUD7B, MCEE, GIGYF2, ZNF629, CA13, MTA2, NAA30, MIDEAS, RASGEF1B, TRIP6, GMNN, FAM185A, TBCE, GPT, GRK4, MRPS27, NTN4, KCNC4, UFSP2, FBXO7, GTPBP1, SEC31B, DDX52, F2RL2, RIPK2,
ARID4B, NSD2, HMBS, TP53, EZR, CRADD, SH3GLB2, ASAP1, TBX2, PWWP3A, MMAB, CHD1, DCTN3, PDCD7, RNF40, CD247, TCP11L2, DFFA, SMARCD2, XRCC6, TINAGL1, FDPS, KYAT1, SMPD1, SLC35B2,
ILKAP, HS2ST1, WDR46, SNX2, ECHDC3, STX18, NRF1, TRAP1, ZBTB7B, TUBGCP2, BEST3, SPART, MTERF3, ZBTB2, SLC5A4, WDR3, ABHD11, TRAPPC11, RSPO3, LOC100512926, LYPLA2, TJP2, ZBTB1, TRIM45, IL17RC,
CSRP2, ATXN7L3, PRPF4, URM1, RIDA, RARA, AREL1, CCDC71, ERBB2, POP4, DCAF12, GALK1, KLHL20, TAX1BP3, RHOD, SETD1B, TEX10, HES6, ODF2L, TDG, SLC38A10, MAP3K8, RCHY1, EID1, AKT3,
SMOC1, TRABD, CCNG2, TMEM160, MAPT, IPO8, APEH, C9, NSMCE4A, UCP2, MAP2K5, RHBDF1, DHX36, SCYL3, BCL7B, PSIP1, ZCRB1, SLA2, MTPAP, RAB13, OLFML3, PPIP5K1, TRIM41, TRIM3, RBM14,
USP12, ANAPC10, HEATR1, BDH2, EXOSC1, TTC27, SELENBP1, PKD2, RASA3, C4H8orf33, ARHGEF10L, WIPI2, IRF9, NRG4, IFI30, COX15, RFTN1, TPST2, SNRPD2, MED27, DDX47, STX12, MYBBP1A, TSTD2, PIGQ,
MTERF1, LEO1, MORC3, USP19, ZNF518B, PPP1R35, ARID4A, FNBP1L, PAQR9, CPT2, RNF214, TBC1D16, CRYZL1, BTBD8, CDC123, CAMSAP2, SDR39U1, IRF2BP1, SETD9, PACC1, RHBDD3, C2orf76, LZTFL1, OXNAD1, ANKRD42,
INO80E, NIP7, C3, CRISP2, FKBP1B, KLHL21, CC2D1B, PHC1, CXXC1, XRCC5, C4orf46, GUF1, SLTM, NUDT13, TKT, MRPL2, EOGT, CRYZ, IL11RA, RASSF1, POLE3, ZNF451, CNIH1, POLR1A, GSE1,
TUBGCP3, EDNRA, THBS3, BICD2, IFIT2, ZBTB35, SMAD6, CBFA2T3, LGI4, TCEA1, RFC4, COG1, NFX1, GPAM, RBAK, QSOX1, CMTM6, SLC26A6, SENP2, NDUFAF6, EML2, PPME1, DUSP19, METAP1D, ZNF787,
NUDT1, C12orf49, TMEM128, PCDH1, MYSM1, C1H15orf61, RNF44, L2HGDH, CRTAC1, RMP64, HEATR6, POFUT1, ZNF697, GLMN, CNST, STRIP2, ARHGDIB, NXPE3, POLR3E, HACL1, LOC100513362, MTG1, NT5M, NPAT, PTRH1,
SH3BGRL2, FAXDC2, RPAP1, NCLN, ESRRB, UTP25, PHF1, EED, MTMR14, APPL2, RXRG, ISOC2, DCAF10, LOC100516084, XPO4, TNPO2, TIMM22, ABL1, SNRPG, ORC3, LOC102164650, RRP1B, PKD1, USP21, THAP4,
MRPS30, CYSLTR2, TNNT2, INTS7, SELENOT, PHTF1, GCC2, TMEM242, UBE2QL1, THTPA, LNPEP, TMEM129, ADNP2, STXBP6, ANKRD13B, RPS6KA2, BUD13, RABGAP1L, SMAD2, ARHGEF40, TES, TEX9, RARG, PGD, RFLNB,
ANKMY2, PMEPA1, PM20D1, EIF4ENIF1, OSTC, LNX2, NCBP3, ASB3, KAT2A, NELFB, RALGPS1, PYM1, RIPK3, TMEM115, TNK2, TIGAR, PICK1, HSPA14, SLC25A27, ZNF76, CSPP1, YLPM1, TNS2, ZNF274, SOWAHB,
MTRR, ANKRD27, MAGOHB, LINS1, CDC25A, COMMD2, VAMP4, SLC25A40, TINF2, ARHGAP24, BIN3, RBM27, SLC25A32, ZNF839, DPM2, SORBS3, NDUFAF7, UBA5, RPUSD3, TMEM243, GFER, MYLK, POLR3B, PDIK1L, ETV3,
NECAP2, NPR2, MTA3, ZNF276, SYNE2, PCBD1, ALDH5A1, PEX14, MRPL36, P2RX6, LSM11, GORAB, ZNF143, MCM8, KIAA2013, NOC4L, TSC2, MTX1, CDC42BPB, EZH1, BCKDHB, PRKAB1, PRSS36, PIK3R4, HECTD3,
CCNC, ZC3H4, PMS1, TACO1, LOC100510975, EIF2D, DHX40, RNF111, TP53BP2, FKRP, SLC25A37, DNAJC2, TRUB2, PDCD2L, STC2, FAM193A, TOPORS, CDR2L, SECISBP2, LACTB2, ALG5, GJA5, SUCO, ZNF329, SLCO2A1,
MUSK, WFDC1, IL33, INTS13, FAR1, RGCC, RTCA, ZNF740, PLAT, SLC7A1, HTT, OSTF1, PSEN2, SLC4A1AP, FJX1, MT1A, TP63, F1RWE6_PIG, XPO5, GPN1, CD248, KBTBD8, DZIP1, SERPINB1, PDIA5,
NME3, CIDEA, SNX25, KANSL2, CRTC3, XRCC1, SPON1, MYOC, DNAJC14, C9orf72, APLF, ITFG2, APBB1, ATG16L1, LOC100514009, C3H2orf42, A0A5G2R0P8_PIG, GOLT1B, NOB1, ACOT6, ACP6, PCGF3, NAA16, MTERF2, ANKH,
EAPP, DIS3L, STRIP1, USP1, SRPK2, SEPTIN9, DMAC2L, NIPAL3, METTL1, NFATC2IP, NME6, PEX13, GRAMD4, NT5DC3, BLTP2, FAABTP, RBBP9, SPSB3, SYMPK, TBC1D20, POLR1E, RELCH, CASP3, GTF3C3, IMMP2L,
INIP, PRRC2B, CAV2, MRS2, GLMP, OSGEP, DONSON, LMNB2, POGLUT3, TATDN1, RAB3D, TIMM29, GIT1, TERF1, CCDC61, CRTAP, RPRD1A, ALB, PITX2, ZNF326, TMEM170B, KCNH2, UBTF, PPIH, RNF141,
KCNA7, RPA1, NOAZFP, EIPR1, DDX10, CDH15, SESN2, C11orf54, GGNBP2, ABHD14A, GTF2H3, FBH1, LARS2, FAM78A, ASNS, TAF3, POLR3F, GRTP1, SAE1, DUSP5, SLC39A1, DRAM2, RARS1, ACVRL1, TRAPPC14,
DCBLD1, BLVRA, IKBKB, EFNB2, LTV1, YIF1B, ARPIN, CEP76, RAB8B, HNRNPLL, MORN4, MPHOSPH8, LOC100736569, VRK3, BMI1, CRABP2, LOC100522401, ABTB1, RRP12, RAP1GDS1, GSTO1, CPXM2, ARID5A, VIPAS39, PPP1R10,
RCBTB1, PROX1, HSPA13, PRKRA, ALCAM, BORCS5, HIBCH, NIT2, KCTD6, TOR1AIP2, A0A5G2QDW9_PIG, FEM1C, ORMDL1, ZNF395, EBNA1BP2, URB2, ELL2, RAB11FIP5, SMIM15, ITGA2B, SHARPIN, CECR2, NR2C1, CLIP4, TBCCD1,
VWA1, SLC33A1, ZNF45, COG5, SMYD5, PCED1A, RAB4B, DHX29, LMBRD1, DHFR, CLPTM1L, ZC3HC1, CDC42SE1, SKIC8, MASP1, NAGK, VPS33A, NUBP2, MLH1, IFRD2, ACKR1, CARD19, RBM7, PFKL, C7orf50,
MEDAG, BACC1, PWP2, UTP18, TBC1D7, NUP133, SART3, WHAMM, SPTLC1, DMAP1, CDK8, PGM3, THNSL2, BMP1, SH2B1, ATXN2L, CDPF1, CHRNA9, RAB11FIP3, BAX, PELP1, DPH5, FAM149B1, VPS8, FBXO42,
I3LND9_PIG, LIN52, TLNRD1, KCTD20, KLHL23, ERCC6L2, CMTR2, NUDT14, CLCA2, HEBP1, FHL5, ACKR4, MAD2L1, ZNF7, RBM22, PLIN3, BANP, FAM20C, OTULIN, PNPO, PACSIN2, SMIM8, NKIRAS2, WDR25, MAPK8IP3,
WDR48, PLEKHO1, PACS1, SMC4, ARL6, TTC23, ZIC1, IFT43, LOXL4, G6PC3, ST3GAL1, SNTA1, MRPL10, DNAJC15, RLF, DGUOK, RCBTB2, RPF2, CTSS, CIZ1, THAP5, MPLKIP, THUMPD2, KATNB1, LRP3,
MTHFD2, CIAO1, ORMDL2, EDEM2, CDC40, TMEM183A, DGKZ, UPF2, NARS2, SELENOM, ISG20L2, HERC6, CCDC107, TMEM62, GPATCH1, DNAJC13, AMDHD2, C12orf10, STK17A, SOCS4, TMEM204, ADAM10, GALM, PUS7, RFC1,
SUGP2, PLAU, GALNT18, TMEM230, TLE2, CNKSR1, CHN2, RAB4A, SKIL, AGAP3, TOM1L1, NEURL2, SLC39A14, IRGQ, RIPOR1, MEGF8, RITA1, SIRAL2, SFMBT1, RCC1L, RPS27L, TAF1B, ATP6V1H, MKRN2, POFUT2,
ZNF655, EXOSC4, IP6K1, RRP9, CAMKK1, CHD7, DBNL, RXYLT1, BRMS1L, SLC22A3, LUC7L, SLC35F1, GSKIP, SUGCT, TAF8, NSUN4, A0A5G2QKY7_PIG, TATDN3, CNPY2, TAMM41, HEMK1, TASOR2, RNF121, SLC37A1, LOC100515643,
NPC1, AMBRA1, CPOX, SPNS1, HNMT, AKAP10, FAM131C, NLK, LIN37, SMG6, NSD1, TWF1, CCDC136, CUTC, VPS11, ZMPSTE24, FGF2, B4GALT3, TUBGCP6, USP37, GNPTAB, EMC9, PPP1R3G, TGDS, ACSF2,
CCL19, IGDCC4, CROT, STAMBP, POMT2, ARRDC3, DENND2B, AGTRAP, TBC1D8, QPCTL, NTF4, PPP2R5B, INTS4, CLK3, SLC4A3, CCAR2, ZNG1, CYBC1, CXXC5, DUSP28, TTC14, CTBP2, SCAF1, METTL6, GUSB,
LMTK2, PRPF31, IFT88, ACYP1, MINDY1, C2orf49, BET1, MTOR, CRY1, SGSM3, DCAF13, ALKBH6, PDE7B, PPP1R8, IMPA1, BLOC1S5, DALRD3, MIB2, NGDN, CTNNBL1, OSBPL5, FUBP3, NCOA7, METTL21A

Genes annotated directly: confidence 1, Array; FAANG (1757):
AAK1, AAMP, AAR2, AASDH, ABCA5, ABCB10, ABCB8, ABCC1, ABCG2A, ABHD12, ABHD13, ABI1, ABR, ABRAXAS2, ACACB, ACER3, ACIN1, ACKR3, ACO1, ACSL3, ACSS2, ACSS3, ACTN1, ACTR8, ACVR1B,
ADAM19, ADAM9, ADAMTS9, ADAMTSL4, ADGRA3, ADGRE5, ADGRF5, ADGRG1, ADGRG6, ADGRL2, ADGRL4, ADH5, ADHFE1, ADO, AEBP1, AEBP2, AFDN, AFG2A, AFTPH, AGK, AGO1, AGO2, AGPAT3, AGPAT5, AGPS,
AGTR1, AHCTF1, AHCYL1, AHCYL2, AIF1, AIFM2, AIG1, AKAP11, AKAP12, AKAP13, AKAP9, AKR1A1, AKR7A2, AKTIP, ALDH4A1, ALDH6A1, ALDH9A1, ALDOC, ALG3, ALS2, AMIGO1, ANAPC2, ANAPC4, ANAPC5, ANAPC7,
ANG, ANGEL1, ANGPTL1, ANKIB1, ANKLE2, ANKRD11, ANKRD12, ANKRD13A, ANKRD13C, ANKRD28, ANKRD50, ANKRD9, ANO10, ANPEP, ANTKMT, ANTXR2, ANXA4, ANXA8, AP1B1, AP1G1, AP2B1, AP4E1, AP4S1, APH1A, APMAP,
APPBP2, AQP4, ARFGEF2, ARHGAP17, ARHGAP29, ARHGAP31, ARHGAP5, ARHGEF12, ARHGEF2, ARHGEF3, ARID1A, ARID1B, ARL15, ARL6IP1, ARMC1, ARMH3, ARNT, ARPC1B, ARPC5, ARPP21, ARRB1, ARRB2, ASAH1, ASB1, ASB13,
ASB4, ASB6, ASCC1, ASCC3, ASH1L, ASH2L, ASPDH, ASPH, ASPN, ASXL2, ATAD2B, ATE1, ATF2, ATF6, ATF7, ATG2B, ATG5, ATG7, ATIC, ATN1, ATOSA, ATP13A3, ATP2B4, ATP6V0A2, ATP6V0D1,
ATP6V1A, ATP8B1, ATP9A, ATP9B, ATPAF2, ATRAID, ATRN, ATXN7, AUH, AUTS2, AVPI1, AZI2, B3GALNT2, B4GALT1, BABAM2, BACE1, BACH1, BASP1, BAZ1A, BAZ1B, BAZ2A, BCAS3, BCL2L1, BCL9, BCL9L,
BDP1, BFAR, BHLHE41, BICRAL, BLOC1S2, BLTP3A, BLZF1, BMP5, BNIP2, BOC, BOD1L1, BPNT1, BRD10, BRD3, BRD4, BRPF1, BSCL2, BTBD3, BTBD7, BTBD9, BTNL9, BTRC, BYSL, C11orf52, C12orf4,
C1orf131, C1orf198, C1orf74, C1QA, C1QC, C1QTNF1, C1QTNF2, C2, C4A, C5orf24, C5orf51, C6orf89, C7orf25, C8orf82, CABIN1, CACNG6, CALCRL, CAMK1, CAMTA2, CAND2, CAP1, CAPN15, CAPN7, CARNMT1, CASC3,
CASD1, CASTOR1, CASZ1, CAVIN2, CAVIN3, CBFA2T2, CBR4, CBX5, CCAR1, CCDC127, CCDC149, CCDC186, CCDC50, CCDC90B, CCDC93, CCL21, CCM2, CCNK, CCNL2, CD209, CD276, CD2AP, CD302, CD34, CD55,
CD58, CD83, CD93, CDC26, CDC27, CDC42BPA, CDC5L, CDC73, CDCA7L, CDH11, CDK10, CDK12, CDK13, CDK18, CDK19, CDK4, CDK5RAP2, CDK5RAP3, CDK7, CDKAL1, CDKN2C, CDS2, CDYL, CELF2, CENPK,
CEP350, CEP68, CEP85L, CERS2, CERS5, CFH, CHCHD5, CHD2, CHD8, CHIC2, CHMP2B, CHMP4A, CHRNB1, CHST10, CHSY1, CIC, CISH, CKB, CLASP2, CLCN3, CLDN5, CLEC14A, CLEC16A, CLEC2D, CLK1,
CLK2, CLN6, CLSTN1, CMIP, CMPK1, CMTR1, CNN3, CNNM3, CNOT1, CNOT2, CNOT3, CNOT4, CNOT6L, CNOT8, CNOT9, CNPPD1, CNRIP1, CNTFR, COA4, COG4, COG6, COG7, COG8, COL12A1, COL14A1,
COL15A1, COL8A1, COMMD4, COMMD6, COPG1, COPG2, COPS7A, COQ10B, COQ4, COQ6, CPE, CPEB2, CPEB3, CPED1, CPNE1, CPNE3, CPSF3, CPSF6, CREB1, CREB3L2, CREBBP, CREBRF, CREBZF, CREG1, CRISPLD2,
CRLF3, CRTC2, CRYL1, CSGALNACT2, CSNK2A2, CSRNP1, CSTF1, CSTF3, CTDNEP1, CTDSPL, CTF1, CTIF, CTNNA3, CTRC, CTTNBP2NL, CUEDC2, CUL2, CWC25, CWF19L1, CWF19L2, CYB5B, CYGB, CYP2B6B, CYRIA, CYTH1,
CYTH2, DAAM1, DAAM2, DAB2IP, DBT, DCAF1, DCAF11, DCAKD, DCP1A, DCTD, DCTN2, DCUN1D3, DCUN1D5, DDHD1, DDHD2, DDR1, DDX18, DDX28, DDX50, DDX54, DECR2, DENND10, DENND1B, DENND4A, DENND4C,
DENND6A, DENR, DESI1, DGCR8, DHDDS, DHRS7, DHX16, DHX32, DHX35, DIABLO, DICER1, DIP2C, DIS3L2, DISP1, DKK2, DLG1, DNAJB11, DNAJB12, DNAJC1, DNAJC3, DNAJC8, DNMBP, DOCK1, DOCK9, DPAGT1,
DPP7, DPP8, DPP9, DPYD, DPYSL2, DR1, DROSHA, DTD1, DUSP11, DUSP16, DXO, EBAG9, ECE1, ECHDC1, ECHDC2, ECM1, EDEM3, EDRF1, EEF2K, EEFSEC, EFCAB14, EFEMP1, EFHD1, EGFR, EHBP1,
EHHADH, EIF4A3, ELF1, ELF2, ELMO2, ELP1, ELP2, ELP3, EMC1, EMC10, EMCN, EML4, EMP3, EMSY, ENG, ENHO, ENOPH1, ENTPD1, ENTPD4, ENTPD5, ENTPD6, EP300, EP400, EPB41, EPB41L1,
EPB41L2, EPC1, EPHX1, EPHX2, EPS8, ERAL1, ERC1, ERCC3, ERG, ERLIN2, ERO1A, ERP29, ESCO1, ESF1, ESRRG, ESS2, ESYT1, ETS1, ETS2, EXOC5, EXOC6B, EXOC7, EXOSC10, EXOSC8, EXT1,
EXTL3, EYA3, F11R, F1RW79_PIG, F1SCQ0_PIG, F1SDC8_PIG, FAH, FAM135A, FAM13A, FAM13C, FAM20B, FAM3C, FAM76A, FAM8A1, FASTKD4, FBLN1, FBLN2, FBLN5, FBRSL1, FBXL3, FBXL4, FBXO11, FBXO28, FBXO3, FBXO30,
FBXO8, FBXO9, FBXW11, FCER1G, FCF1, FCGR2B, FCHO2, FCHSD2, FEN1, FEZ2, FGD4, FGFR1, FGFR1OP2, FGL2, FIP1L1, FITM2, FKBP15, FLNB, FLT1, FNDC3A, FOLR2, FOXN2, FRMD3, FSD2, FUCA1,
FURIN, FUT8, FXN, FXYD6, FYRD1, FZD7, GAB2, GABBR1, GADD45B, GALNT10, GALNT2, GALT, GANAB, GANC, GAPVD1, GARRE1, GART, GATAD2B, GBA1, GBA2, GBF1, GCN1, GDF9, GFM1, GFPT1,
GFUS, GGA1, GGA3, GGCX, GHSR, GIT2, GLIPR2, GLS, GLT8D1, GLT8D2, GLTP, GLYR1, GMPPA, GNAI1, GNAI3, GNB2, GNG2, GNL2, GNPTG, GOLGA1, GOLGA3, GOLIM4, GOLM1, GOLM2, GOPC,
GORASP1, GOSR1, GOSR2, GPAA1, GPHN, GPR107, GPR155, GPRC5B, GPRC5C, GPX8, GRAMD1A, GSR, GSTA4, GTF2A1, GTF3C4, GTF3C5, GTPBP2, GUCD1, GUCY1B1, GULP1, GYPC, HACD3, HCFC1R1, HCFC2, HDAC2,
HDAC7, HDAC9, HDDC3, HDGFL3, HDHD2, HEATR5A, HELZ, HERC1, HERC2, HERC4, HEYL, HGSNAT, HIRA, HIVEP2, HLCS, HLF, HM13, HMBOX1, HMGCS1, HMGXB4, HMOX1, HOPX, HOXA7, HPS3, HR,
HRH4, HS1BP3, HSD11B1, HSF2BP, HSF4, HSPBAP1, HSPG2, HTRA3, HYCC1, HYCC2, HYI, I3LLG5_PIG, IARS2, IBTK, ICE1, ID2, IFIT5, IFNGR1, IFT46, IFT52, IGF2R, IGFBP4, IGFBP6, IKZF5, IL17D,
IL17RA, IL17RD, IL1R1, IL4R, ING2, ING4, INO80, INO80D, INPP4A, INPP4B, INPP5B, INTS12, INTS3, INTS6, INTS9, IPO11, IPO9, IQGAP1, IQSEC1, IRAK4, IRF2, IRF3, ISG12(A), ISLR, IST1,
ITGA1, ITGA10, ITGA5, ITGA6, ITGB5, ITGB6, ITIH4, ITIH5, ITPK1, ITPR2, ITPRIP, ITSN1, ITSN2, JAG1, JAG2, JAM2, JAM3, JAZF1, JCAD, JCHAIN, JPT2, JUP, K7GNK3_PIG, KANK1, KANSL1,
KANSL3, KAT14, KAT6A, KAT6B, KAT7, KATNAL1, KCNJ2, KCNJ8, KCNMA1, KCNN3, KCTD5, KDELR3, KDM1A, KDM2A, KDM4A, KDM5A, KDM5B, KDM7A, KDM8, KDR, KHDC4, KIAA0408, KIAA0930, KIDINS220, KIF16B,
KIF21A, KIF2A, KIF3C, KIFAP3, KITLG, KIZ, KLF12, KLF13, KLF3, KLHL18, KLHL28, KLHL9, KMT2C, KMT2D, KPTN, KRAS, KREMEN1, KSR1, KTI12, LACC1, LAMA4, LAMB1, LAMB2, LANCL2, LATS1,
LDB1, LDB2, LDLRAP1, LHPP, LIAS, LIG3, LIMA1, LIMD1, LIN54, LIN7C, LINGO1, LIPA, LIPE, LMBRD2, LMF1, LMF2, LMO4-2, LOC100127131, LOC100152536, LOC100154179, LOC100511937, LOC100514282, LOC100515348, LOC100520329, LOC100522887,
LOC100523244, LOC100524144, LOC100620521, LOC100622590, LOC100624152, LOC102159861, LOC102167001, LOC106506400, LOXL2, LRCH3, LRCH4, LRIG1, LRP10, LRP11, LRP6, LRRC41, LRRC58, LRRC8A, LSG1, LSMEM2, LTBP1, LTN1, LYVE1, LZTS2, MAN1A2,
MANBAL, MAP2K4, MAP3K3, MAP4K3, MAP4K4, MAPDA, MAPK1IP1L, MAPK8, MARCKS, MARF1, MARK4, MAU2, MBD5, MBIP, MBNL2, MBTD1, MBTPS1, MCAM, MCAT, MCCC2, MCM3AP, MCMBP, MDM4, MECOM, MED1,
MED15, MED6, MED9, MEGF9, MEOX2, MESD, MET, METTL3, METTL9, MEX3C, MFSD11, MGMT, MIA3, MIEF1, MIER3, MIMS2, MINK1, MINPP1, MKKS, MKNK1, MLIP, MLLT10, MMD, MME, MMP14,
MMP15, MMS19, MMUT, MOB1B, MON1A, MON2, MORC2, MOSPD3, MPDU1, MPDZ, MPI, MRAS, MRC2, MRPL19, MRPL39, MRPL47, MRPL48, MRPL52, MRPL53, MRPS2, MRPS22, MRRF, MRTFA, MRTFB, MSI2,
MSL2, MSMO1, MTARC1, MTF1, MTHFD1, MTIF2, MTMR10, MTMR2, MTMR3, MTMR9, MTO1, MTR, MTREX, MTSS1, MTSS2, MTUS1, MXD4, MXI1, MYC, MYCT1, MYNN, MYO1E, MYO9A, N4BP1, NAA25,
NAA35, NAA60, NABP1, NACC1, NASP, NBL1, NBN, NCAM1, NCBP1, NCEH1, NCK1, NCK2, NCOA2, NCOA3, NCOA5, NCSTN, NDRG1, NEDD1, NEDD4, NEDD4L, NEK7, NELFE, NEMF, NES, NF1,
NFS1, NFYB, NGLY1, NHEJ1, NHLRC2, NIBAN2, NICN1, NID2, NIF3L1, NIPBL, NIT1, NKAIN1, NKAPD1, NKTR, NOL11, NOL3, NOM1, NOP53, NOX4, NPR1, NPRL3, NPTN, NQO1, NR1D1, NR2C2,
NR2F2, NREP, NRIP1, NSD3, NT5DC1, NTAQ1, NUBP1, NUDT21, NUMA1, NUP153, NUP155, NUP50, NUP62, NUP85, NUP98, NUS1, NXF1, OAF, OAS1, ODF2, ODR4, OGFOD1, OGFRL1, OLFM1, OLFML2A,
OMA1, OMD, ORAI1, ORAI3, ORC4, ORMDL3, OSBPL6, OSMR, OSTM1, OTUD4, OXSM, OXSR1, P3H1, P3H2, PAFAH1B2, PALS1, PANK1, PANK2, PANK3, PANK4, PARG, PARL, PARM1, PARN, PARP1,
PARP2, PARP3, PARVA, PAXBP1, PBX1, PCBP4, PCCB, PCF11, PCGF2, PCGF5, PCIF1, PCNA, PCNX1, PCSK6, PCSK7, PDCD11, PDE6D, PDGFC, PDGFRA, PDPK1, PDPN, PDPR, PDS5B, PDSS2, PDXK,
PDZD8, PDZRN3, PEAK1, PEAR1, PECR, PEDS1, PEMT, PEPD, PERM1, PES1, PEX5, PFKP, PGM2L1, PGS1, PHACTR2, PHB1, PHF11, PHF2, PHRF1, PI16, PI4K2A, PI4KA, PI4KB, PIAS1, PIGN,
PIGO, PIGT, PIGU, PIK3C2B, PINX1, PIP4K2A, PISD, PITPNA, PITPNB, PITPNM2, PKNOX2, PLAGL1, PLBD2, PLCB1, PLCD1, PLCD4, PLEKHA1, PLEKHA3, PLEKHA8, PLEKHF1, PLEKHM1, PLIN4, PLK2, PLOD1, PLOD2,
PLOD3, PLPBP, PLPP7, PLSCR4, PLXNA1, PM20D2, PMPCB, PNISR, PODXL, POFUT4, POGZ, POLB, POLDIP3, POLR2A, POLR2G, POLR3A, POLR3GL, POLR3K, POP7, PPARA, PPARD, PPCS, PPHLN1, PPIF, PPIG,
PPIL2, PPM1F, PPM1J, PPM1L, PPP1R12C, PPP1R15B, PPP1R3B, PPP1R7, PPP1R9A, PPP2R1B, PPP2R5C, PPP4R3A, PPP6R2, PRCC, PRCP, PRDM4, PRELID3B, PREPL, PRKAG3, PRKCI, PRKD1, PRKD3, PRKG1, PRKN, PROCR,
PRP4K, PRPF39, PRPF40A, PRPF6, PRUNE1, PRUNE2, PRXL2B, PRXL2C, PSEN1, PSKH1, PSPC1, PTAR1, PTBP3, PTEN, PTGES2, PTGIS, PTPN12, PTPN21, PTPN9, PTPRA, PTPRB, PTPRG, PTPRK, PTTG1IP, PUM1,
PUM2, PUM3, PUS1, PYGL, QRICH1, QTMAN, R3HDM1, RAB11FIP2, RAB22A, RAB23, RAB29, RAB40B, RABGEF1, RABIF, RAD21, RAI14, RALB, RALGAPA1, RALGDS, RANBP10, RANGAP1, RAPGEF2, RARRES2, RASIP1, RB1,
RBBP5, RBBP6, RBCK1, RBL1, RBL2, RBM15, RBM26, RBM48, RBM4B, RBM5, RBM6, RBMS1, RBMS2, RBPJ, RBSN, RC3H1, RCC2, RCOR1, RCOR3, REEP1, REEP3, RELL1, REPIN1, REPS1, RERE,
REST, RETREG3, RETSAT, REXO2, RFC3, RFLNA, RFX1, RGL1, RGL2, RGMA, RHNO1, RHOJ, RHOT1, RHOU, RIC1, RIC8B, RICTOR, RIF1, RING1, RIT1, RNASEH2B, RNASET2, RNF103, RNF122, RNF123,
RNF125, RNF13, RNF149, RNF170, RNF19A, RNF2, RNF217, RNF26, RNF38, RNGTT, RNLS, ROCK1, RPAP2, RPP21, RPP30, RPP38, RPP40, RPS6KB1, RPS6KC1, RRBP1, RRM2B, RSC1A1, RSF1, RSPRY1, RTL6,
RUBCN, RUFY2, RUNX1, RXRB, RYBP, SAMD8, SAP130, SAP30BP, SAV1, SBNO1, SBNO2, SC5D, SCAF4, SCAF8, SCAMP2, SCAMP3, SCARA3, SCARA5, SCARB1, SCFD1, SCFD2, SCMH1, SCN4B, SCPEP1, SCYL2,
SDE2, SEC14L1, SEC22C, SEC23A, SEC23IP, SEC24B, SEC24D, SEC61A2, SEC63, SECISBP2L, SEL1L3, SELENON, SEMA6C, SENP3, SEPTIN11, SEPTIN5, SERPINE2, SERTAD1, SERTAD3, SESTD1, SETD2, SETD5, SETX, SF3A1, SF3B3,
SF3B4, SFT2D1, SFXN4, SGK1, SGMS1, SGPL1, SGPP1, SH2B3, SH3D19, SH3PXD2A, SHC1, SHOC2, SHQ1, SIDT2, SIK1, SIKE1, SIN3A, SIRT5, SIX2, SKA2, SKIC2, SLA-6, SLA-DQB1, SLC16A5, SLC1A5,
SLC22A23, SLC25A1, SLC25A17, SLC25A24, SLC25A25, SLC25A26, SLC25A38, SLC30A5, SLC30A6, SLC35A5, SLC35B1, SLC35E4, SLC35G1, SLC38A12, SLC38A4, SLC39A7, SLC39A9, SLC41A3, SLC44A1, SLC50A1, SLC60A2, SLC61A1, SLC71A1, SLC7A2, SLC7A8,
SLC8A3, SLC9A8, SLCO3A1, SLCO5A1, SMAD3, SMAP1, SMAP2, SMARCA2, SMARCA4, SMARCB1, SMARCD1, SMC3, SMC6, SMG7, SMNDC1, SMPD4, SMPDL3A, SMPDL3B, SMTN, SMU1, SNAP23, SNAP29, SNAPC3, SND1, SNRK,
SNRNP200, SNRNP40, SNRPA, SNX1, SNX13, SNX17, SNX19, SNX27, SOCS3, SOCS5, SOCS7, SOD3, SORBS2, SORT1, SOS1, SP1, SP2, SP3, SP4, SPAG9, SPAST, SPATS2L, SPECC1L, SPI1, SPOP,
SPOPL, SPPL3, SPRY2, SPTAN1, SPTLC2, SQOR, SRCAP, SREBF2, SREK1IP1, SRGN, SRI, SRP72, SRPK1, SRPRB, SRRT, SRSF11, SRSF2, SRSF3, SRSF5, SRSF7, SS18, SSH1, SSH3, ST3GAL2, ST6GALNAC2,
ST7, ST7L, STAG1, STAM, STAM2, STARD3, STAT2, STAT5A, STK17B, STK3, STK38, STOM, STON2, STRN, STX17, STX2, STX5, STXBP3, STYXL2, SUDS3, SUPT20H, SUPT3H, SUPT4H1, SUPT7L, SUPV3L1,
SUSD6, SUZ12, SYNC, TADA2A, TADA2B, TAF1, TAF15, TAF2, TAF4, TAOK2, TAOK3, TAPBPL, TAPT1, TBC1D13, TBC1D23, TBC1D9, TBCD, TBL1XR1, TBL2, TBX3, TCAF1, TCERG1, TCF25, TCF4, TCN2,
TCTN1, TDRD3, TEAD3, TEK, TEP1, TERF2, TEX264, TFB1M, TFEB, TFRC, TGFBR3, TGFBRAP1, TGM2, THBS2, THOC1, THRB, THY1, TIA1, TIMCC, TIMM50, TIPARP, TIPRL, TJP1, TLE4, TLK1,
TLN1, TLN2, TM2D2, TM2D3, TM7SF3, TM9SF4, TMBIM4, TMC7, TMCC1, TMCC3, TMEM106B, TMEM120B, TMEM131L, TMEM167B, TMEM184A, TMEM184B, TMEM201, TMEM203, TMEM214, TMEM245, TMEM33, TMEM41A, TMEM43, TMEM63B, TMEM65,
TMEM70, TMEM87A, TMOD3, TMTC3, TMUB1, TMX1, TMX3, TNC, TNFRSF11A, TNFSF12, TNKS, TNPO1, TNRC18, TNRC6A, TNRC6C, TNS1, TNXB, TOMM34, TOP2B, TP53INP1, TP53RK, TPD52, TPK1, TPP2, TPR,
TPRA1, TPST1, TRA2A, TRADD, TRAK2, TRAM2, TRAPPC4, TRAPPC8, TRDMT1, TRIB1, TRIM23, TRIM33, TRIM47, TRIM66, TRIM7, TRIM8, TRIO, TRMT6, TRPM7, TRRAP, TSC1, TSC22D2, TSEN15, TSFM, TSHZ1,
TSPAN14, TSPAN9, TSPYL1, TTC13, TTC3, TTC33, TTC4, TTC9C, TTI1, TTL, TTLL1, TTLL7, TULP4, TWSG1, TXNDC11, TXNDC5, TXNRD2, TYROBP, U2AF1L4, U2SURP, UBD, UBE2J1, UBE2W, UBE2Z, UBE3B,
UBE4A, UBE4B, UBL7, UBLCP1, UBR1, UBR2, UBTD1, UBXN2B, UBXN7, UFL1, UGDH, UGGT1, UHMK1, UMPS, UNK, UROD, USF1, USF3, USP15, USP3, USP30, USP32, USP34, USP38, USP4,
USP8, USPL1, UTP4, UVRAG, VAC14, VASH2, VCAM1, VCAN, VHL, VIRMA, VKORC1L1, VMA12, VMP1, VPS13A, VPS13D, VPS35L, VPS36, VPS39, VPS41, VPS4B, VPS53, VPS54, VSIR, VTA1, VTI1A,
VWF, WARS1, WASF2, WASHC4, WASL, WBP1, WBP1L, WDFY3, WDR20, WDR4, WDR43, WDR47, WDR7, WDR70, WHR1, WIPF2, WLS, WNK2, WSB1, WWP2, WWTR1, XPNPEP1, XPO6, XPO7, XRN1,
YAP1, YBX2, YEATS2, YIPF2, YPEL1, ZBTB10, ZBTB11, ZBTB22, ZBTB39, ZBTB41, ZBTB43, ZBTB7A, ZC3H12C, ZC3H13, ZC3H14, ZC3H6, ZC3H7A, ZCCHC14, ZCCHC2, ZCCHC7, ZDHHC16, ZDHHC2, ZDHHC20, ZDHHC3, ZEB2,
ZFAND2B, ZFHX3, ZFP36L2, ZFP64, ZFYVE1, ZFYVE21, ZFYVE9, ZHX1, ZKSCAN1, ZMIZ1, ZMYM2, ZMYM4, ZMYM5, ZMYND8, ZNF148, ZNF281, ZNF318, ZNF384, ZNF423, ZNF445, ZNF462, ZNF507, ZNF511, ZNF606, ZNF609,
ZNF641, ZNF664, ZNF703, ZSCAN26, ZSCAN29, ZXDC, ZZEF1

Genes annotated directly: confidence 1, FAANG (1245):
A0A286ZHX0_PIG A0A286ZNZ8_PIG A0A287BAP6_PIG A0A287BKK9_PIG A0A5G2QNQ5_PIG A0A5G2R996_PIG A0A5G2RCA9_PIG A4GALT AASDHPPT ABCD3 ABHD17B ABHD18 ABLIM3 ABRAXAS1 ACAA1 ACAD11 ACOT4 ACOT8 ACSF3 ACTR6 ADAM17 ADCK2 ADIRF ADRA2C ADRB2
ADSS2 AFAP1L1 AFF1 AGFG2 AGGF1 AHSA2 AIP AK6 AKAP8 ALDH1A1 ALDH1A2 ALDH7A1 ALG2 ALKBH1 ALKBH7 AMIGO3 AMMECR1L ANGPTL4 ANKHD1 ANKRA2 ANKRD54 ANKZF1 AP1AR AP1M1 AP2A2
AP3B1 AP3D1 AP5B1 APBA3 APC APOC3 APTX AQP3 AQR ARAP1 ARB2A ARF3 ARFGAP2 ARHGAP1 ARHGAP10 ARHGEF18 ARL3 ARL4A ARL5B ARL6IP4 ARMC6 ARMC8 ARRDC2 ARSK ARV1
ASB10 ASB18 ASL ASRGL1 ASS1 ATAD3A ATCAY ATF1 ATG10 ATG12 ATG2A ATG4D ATL3 ATOSB ATOX1 ATP13A1 ATP6AP1L ATP6V0A1 ATXN10 AVIL AVL9 AXIN1 B3GALNT1 B3GALT4 B3GAT3
B3GLCT B3GNT3 B4GALT7 BAD BAHD1 BAK1 BANF1 BARX2 BBS2 BBS4 BCAR1 BCAR3 BCL7A BET1L BLOC1S4 BLVRB BMAL1 BMPR1B BORCS6 BORCS8 BRAP BRD8 BRF1 BRMS1 BRWD1
BST1 BTBD10 C14orf119 C15orf40 C15orf41 C16orf70 C17orf80 C19orf25 C19orf53 C1D C1orf115 C21orf91 C2CD2L C2H11orf24 C2H11orf98 C2H1orf35 C4H8orf76 C4orf33 C5H12orf57 C5orf22 C6H1orf174 C6orf136 C7 C9orf40 CA14
CA4 CABLES2 CACFD1 CACTIN CALML4 CAMLG CAPG CARHSP1 CARNS1 CARS1 CBLB CBLL1 CBR1 CC2D1A CCDC12 CCDC28A CCDC32 CCDC51 CCDC62 CCDC85B CCDC86 CCDC9B CCL2 CCND1 CCNE1
CCNL1 CCS CD82 CDC16 CDC23 CDC42EP1 CDC42EP2 CDC42SE2 CDHR1 CDK17 CDK2AP2 CDK5 CDKN2D CDO1 CDYL2 CEBPB CEBPZOS CELF1 CEMIP2 CENPP CENPQ CEP120 CEP170 CEP19 CEP57
CEP63 CEP83 CEPT1 CETN3 CFAP20 CFAP36 CFAP96 CFI CHAC2 CHCHD1 CHCHD4 CHD3 CHERP CHFR CHID1 CHRAC1 CIAO3 CIBAR1 CKAP5 CKS2 CLASP1 CLCA4 CLDN10 CLK4 CLN5
CLP1 CLPP CMSS1 CNN2 CNOT10 COA7 COASY COG3 COIL COL1A1 COL5A3 COLGALT1 COMMD10 COMMD9 COPB1 CORO1B COX16 CPM CPNE2 CPSF7 CPT1A CRELD1 CRELD2 CRYBG1 CRYBG3
CTCF CTDSPL2 CTH CTNND1 CTPS1 CTR9 CWC27 CXCL14 CYB561A3 CYB5R4 CYP4F8 DAPK2 DAXX DBN1 DCAF15 DCAF4 DCPH1 DCUN1D2 DDO DDX24 DDX27 DDX39A DDX46 DDX49 DDX56
DEDD2 DEFB1 DEPTOR DERA DHRS1 DHX30 DHX38 DHX8 DHX9 DIPK2A DIS3 DKK3 DMAC2 DNAAF10 DNAAF2 DNAJB1 DNAJB14 DNAJC11 DNAJC17 DNAJC18 DNAJC24 DNAJC28 DNAL4 DNMT1 DNMT3A

Identifier: BTO:0001103
Parent terms: is a muscle; part of vertebrate muscular system; part of skeletal system
Child terms with annotated genes: abdominal muscle (8501)
